abnormality of the patella
Homo sapiens, Harmonizome dataset HPO Gene-Disease Associations

Abnormality of the patella (knee cap). (Human Phenotype Ontology, HP_0003045)

Link: http://compbio.charite.de/hpoweb/showterm?id=HP:0003045
Set type: phenotype
Association: gene-phenotype associations by mapping disease genes to disease phenotypes
Measurement: association by data aggregation

Genes (53):
- XYLT1 (xylosyltransferase 1)
- BAZ1B (bromodomain adjacent to zinc finger domain 1B)
- LMX1B (LIM homeobox transcription factor 1 beta)
- FLNA (filamin A)
- WNT7A (Wnt family member 7A)
- ORC6 (origin recognition complex subunit 6)
- ORC4 (origin recognition complex subunit 4)
- SMARCE1 (SWI/SNF related BAF chromatin remodeling complex subunit E1)
- SHOX (SHOX homeobox)
- SLC26A2 (solute carrier family 26 member 2)
- CREBBP (CREB binding lysine acetyltransferase)
- CANT1 (calcium activated nucleotidase 1)
- RBM8A (RNA binding motif protein 8A)
- RECQL4 (RecQ like helicase 4)
- ARVCF (ARVCF delta catenin family member)
- GTF2I (general transcription factor IIi)
- SOX11 (SRY-box transcription factor 11)
- OCRL (OCRL inositol polyphosphate-5-phosphatase)
- CLIP2 (CAP-Gly domain containing linker protein 2)
- HIRA (histone cell cycle regulator)
- CHRNG (cholinergic receptor nicotinic gamma subunit)
- RAB23 (RAB23, member RAS oncogene family)
- TBX2 (T-box transcription factor 2)
- ELN (elastin)
- ARID1A (AT-rich interaction domain 1A)
- CDT1 (chromatin licensing and DNA replication factor 1)
- ARID1B (AT-rich interaction domain 1B)
- BHLHA9 (basic helix-loop-helix family member a9)
- SMARCA4 (SWI/SNF related BAF chromatin remodeling complex subunit ATPase 4)
- KAT6B (lysine acetyltransferase 6B)
- MIPOL1 (mirror-image polydactyly 1)
- GTF2IRD1 (GTF2I repeat domain containing 1)
- PITX1 (paired like homeodomain 1)
- NOTCH2 (notch receptor 2)
- FBN2 (fibrillin 2)
- TBC1D7 (TBC1 domain family member 7)
- UFD1 (ubiquitin recognition factor in ER associated degradation 1)
- TBX4 (T-box transcription factor 4)
- ESCO2 (establishment of sister chromatid cohesion N-acetyltransferase 2)
- GP1BB (glycoprotein Ib platelet subunit beta)
- CDC6 (cell division cycle 6)
- TBX1 (T-box transcription factor 1)
- BPNT2 (3'(2'), 5'-bisphosphate nucleotidase 2)
- LIMK1 (LIM domain kinase 1)
- TBL2 (transducin beta like 2)
- GDF5 (growth differentiation factor 5)
- EBP (EBP cholestenol delta-isomerase)
- RFC2 (replication factor C subunit 2)
- COMT (catechol-O-methyltransferase)
- FKBP10 (FKBP prolyl isomerase 10)
- KIF22 (kinesin family member 22)
- SMARCB1 (SWI/SNF related BAF chromatin remodeling complex subunit B1)
- ORC1 (origin recognition complex subunit 1)
